mitochondrial unfolded protein response (GO:0034514)
Caenorhabditis elegans, WormEnrichr library GO Biological Process AutoRIF

Set type: genes linked to the term through PubMed papers that mention both

Genes (65):
npr-28, nduf-7, atfs-1, isp-1, daf-16, maf-1, miro-1, hsp-60, jmjd-3.1, cyc-1, slcr-46.3, skn-1, xbp-1, avr-14, sek-3, mafr-1, dve-1, clk-1, hlh-30, eat-2, gcn-2, ced-4, haf-1, jmjd-1.2, mev-1,
slc-25A37, K07C5.2, pmk-3, ucr-11, rad-8, dnj-27, mdt-15, spg-7, pek-1, bec-1, sod-2, rsks-1, egl-20, djr-1.1, egl-19, hif-1, atf-4, ubq-1, pdr-1, rict-1, hsp-6, sir-2.1, ins-22, daf-28, daf-2,
mig-14, gas-1, kgb-1, cox-5B, tald-1, flp-2, dlk-1, sqrd-1, aak-2, pink-1, nuo-6, pdk-1, sod-5, clpp-1, nduf-2.2
